# SIN3A_SK-N-SH_hg19_1 (part 2 of 2)

Organism: Homo sapiens
Source: Harmonizome dataset ENCODE Transcription Factor Binding Site Profiles
Set type: transcription factor binding site profile
Association: gene-transcription factor binding site profile associations by binding of transcription factor near transcription start site of gene in cell line
Measurement: transcription factor DNA-binding by ChIP-seq

Genes, continued:
MNT, MOB1A, MOB4, MOK, MON1A, MON1B, MORN2, MOSPD2, MPC1, MPC2, MPHOSPH10, MPRIP, MPV17, MRC2, MRE11, MRM1, MRM2, MRM3, MRNIP, MRPL1, MRPL10, MRPL12, MRPL13, MRPL14, MRPL17,
MRPL18, MRPL2, MRPL21, MRPL24, MRPL27, MRPL3, MRPL30, MRPL34, MRPL35, MRPL37, MRPL38, MRPL39, MRPL4, MRPL40, MRPL41, MRPL42, MRPL43, MRPL44, MRPL45, MRPL45P2, MRPL50, MRPL51, MRPL53, MRPL57, MRPL58,
MRPS10, MRPS14, MRPS15, MRPS16, MRPS17, MRPS18C, MRPS2, MRPS23, MRPS24, MRPS33, MRPS34, MRPS35, MRPS7, MRTO4, MSANTD2, MSH6, MST1, MST1P2, MSTO2P, MT2A, MTBP, MTERF1, MTERF3, MTERF4, MTF1,
MTF2, MTFP1, MTFR2, MTHFD1, MTHFD1L, MTHFD2, MTHFR, MTIF2, MTMR14, MTMR4, MTPN, MTRES1, MTRNR2L1, MTRR, MTURN, MTX1, MUS81, MXD1, MXD3, MXI1, MXRA7, MYBBP1A, MYBL1, MYBL2, MYC,
MYCBP, MYCBP2, MYEF2, MYG1, MYL12A, MYL6, MYL6B, MYNN, MYO19, MYO9A, MYO9B, MZF1, NAA15, NAA20, NAA25, NAA35, NAA38, NAA40, NAB2, NABP1, NACA, NACAD, NACC1, NAGK, NAMPT,
NANP, NANS, NAP1L1, NAP1L4, NAPA, NAPG, NARF, NARS1, NARS2, NASP, NAT10, NAT9, NBAS, NBN, NBPF1, NBPF15, NBR1, NBR2, NCAM1, NCAPD2, NCAPD3, NCAPG, NCAPG2, NCAPH, NCBP1,
NCBP2, NCBP3, NCEH1, NCOA4, NCOR1, NCSTN, NDC1, NDC80, NDE1, NDEL1, NDOR1, NDRG1, NDUFA13, NDUFA2, NDUFA5, NDUFA7, NDUFA9, NDUFAF1, NDUFAF2, NDUFAF3, NDUFAF4, NDUFAF5, NDUFAF6, NDUFAF7, NDUFAF8,
NDUFB10, NDUFB3, NDUFB6, NDUFC1, NDUFS1, NDUFS2, NDUFS3, NDUFS7, NDUFV1, NDUFV3, NEAT1, NECAP2, NEIL1, NEIL3, NEK1, NEK10, NEK2, NEK7, NEK8, NEMP1, NET1, NEU1, NEURL2, NEURL4, NFAT5,
NFE2L1, NFE2L2, NFKB1, NFKB2, NFKBIB, NFKBID, NFKBIL1, NFS1, NFU1, NFX1, NGRN, NHP2, NIFK, NIP7, NIPSNAP2, NIT1, NKIRAS1, NKTR, NLE1, NLN, NME1, NME1-NME2, NME3, NMNAT1, NMNAT2,
NNMT, NOAZFP, NOC3L, NOC4L, NOCT, NOD1, NOL10, NOL11, NOL12, NOL4L, NOL6, NOL7, NOL8, NOL9, NOLC1, NOM1, NOMO2, NOP10, NOP14, NOP16, NOP2, NOP56, NOP58, NOP9, NOTCH2,
NOTCH2NLA, NPAS4, NPAT, NPDC1, NPHP3, NPHP3-ACAD11, NPHP3-AS1, NPHP4, NPLOC4, NPM1, NPRL2, NQO1, NR1D1, NR1H3, NR2C1, NR2F1, NR4A3, NRAS, NRBF2, NRBP1, NRP1, NRP2, NRSN2, NSA2, NSG2,
NSL1, NSMCE2, NSMCE4A, NSUN2, NSUN3, NSUN4, NSUN5P1, NSUN5P2, NSUN6, NT5C2, NT5C3A, NT5DC2, NT5DC3, NTHL1, NUBP2, NUBPL, NUCB2, NUCKS1, NUCLEOLIN, NUDCD1, NUDCD2, NUDCD3, NUDT1, NUDT15, NUDT16,
NUDT17, NUDT2, NUDT4, NUDT4B, NUDT5, NUDT6, NUF2, NUFIP1, NUFIP2, NUMBL, NUP107, NUP133, NUP205, NUP35, NUP37, NUP42, NUP50, NUP54, NUP85, NUP93, NUS1, NUSAP1, NXF1, NXPE3, OAT,
OAZ1, OBI1, ODAD1, ODAD3, ODAD4, OFD1, OGA, OGDH, OGFOD2, OGG1, OGT, OIP5, OMA1, OPA1, ORC1, ORC3, ORC5, ORC6, ORMDL1, ORMDL2, OSBPL1A, OSBPL3, OSBPL7, OSCP1, OSER1,
OSGEP, OSMR, OSR1, OST4, OSTC, OXLD1, P2RX6P, P3H1, P3H3, P4HB, PA2G4, PABIR2, PABIR3, PABPC1, PABPC1L, PACRGL, PAICS, PAIP2, PAK1IP1, PALB2, PALM2AKAP2, PAM, PANX1, PAPOLG, PARD6A,
PARG, PARK7, PARL, PARN, PARP2, PARP3, PARP9, PARPBP, PASK, PAXBP1, PAXBP1-AS1, PBK, PBLD, PBRM1, PC, PCBP4, PCDH18, PCDH9, PCF11, PCGF6, PCID2, PCLAF, PCM1, PCMTD1, PCNA-AS1,
PCNP, PCNT, PCOLCE, PCOTH, PCSK7, PCYT1A, PCYT2, PDAP1, PDCD11, PDCD4, PDE12, PDE4DIP, PDE8A, PDGFC, PDGFRA, PDIA4, PDK2, PDLIM4, PDP1, PDP2, PDPR, PDXDC1, PDZD11, PDZD7, PELP1,
PER1, PER2, PET117, PEX1, PEX11B, PEX12, PEX16, PEX19, PEX3, PFAS, PFDN2, PFDN5, PFKFB2, PGBD4, PGP, PHB1, PHB2, PHC3, PHF1, PHF12, PHIP, PHKG2, PHOSPHO2, PHOSPHO2-KLHL23, PHTF2,
PI4KB, PIAS3, PIAS4, PIBF1, PIERCE1, PIF1, PIGA, PIGK, PIGL, PIGM, PIGN, PIGO, PIGS, PIGU, PIGW, PIGY, PIH1D1, PIK3CA, PIK3IP1, PIK3R3, PILRB, PIM1, PIMREG, PINK1, PINX1,
PIP4K2B, PIP4K2C, PIP4P2, PISD, PITPNB, PITPNC1, PITPNM1, PITRM1, PKD1, PKM, PKP4, PLA2G15, PLAA, PLAAT3, PLBD2, PLCB4, PLCL1, PLEKHA8, PLEKHJ1, PLEKHM1P1, PLEKHM3, PLGRKT, PLK1, PLK3, PLK4,
PLOD3, PLPP1, PLXNA2, PLXNB2, PMAIP1, PMM2, PMPCA, PMS1, PMS2, PMS2P1, PMS2P2, PMS2P3, PMS2P4, PMS2P5, PMVK, PNO1, PNPLA7, PNPO, PNPT1, PNRC2, POC1A, POC1B, POC1B-GALNT4, POC5, POFUT4,
POGLUT3, POLD2, POLD3, POLDIP3, POLE, POLE3, POLG2, POLH, POLL, POLQ, POLR1B, POLR1C, POLR1E, POLR1F, POLR1G, POLR1H, POLR2A, POLR2I, POLR2J, POLR2J2, POLR2J3, POLR2J4, POLR2K, POLR2L, POLR2M,
POLR3B, POLR3D, POM121, POMP, POMT1, POMT2, POMZP3, POP4, POP5, POP7, POR, POU2F1, PPA2, PPARGC1B, PPAT, PPCDC, PPHLN1, PPIA, PPIB, PPID, PPIH, PPIL1, PPIL4, PPIP5K1, PPM1D,
PPM1F, PPM1G, PPM1N, PPOX, PPP1CB, PPP1CC, PPP1R13L, PPP1R15A, PPP1R21, PPP1R35, PPP1R37, PPP1R3E, PPP1R7, PPP1R9B, PPP2R1A, PPP2R5B, PPP3CA, PPP3CA-DT, PPP3R1, PPP4R3B, PPP5C, PPP6R1, PPRC1, PPWD1, PRADC1,
PRAME, PRC1, PRCP, PRDX1, PRDX3, PREB, PREPL, PRIM2, PRKAB2, PRKAG1, PRKAG2, PRKAR1A, PRKCE, PRKCSH, PRKDC, PRKRIP1, PRMT2IP, PRMT7, PROSER3, PRPF18, PRPF19, PRPF31, PRPF38A, PRPF4, PRPF40A,
PRPSAP1, PRR11, PRR34, PRR7, PRRC1, PRRT2, PSCA, PSD, PSENEN, PSMB1, PSMB2, PSMB3, PSMC2, PSMC3, PSMC3IP, PSMC4, PSMC5, PSMD10, PSMD14, PSMD2, PSMD5, PSMD6, PSMD9, PSME1, PSME3,
PSMG3, PSMG4, PSPH, PSRC1, PTDSS1, PTDSS2, PTEN, PTGES2, PTGR1, PTGR3, PTK2B, PTMS, PTP4A1, PTPN1, PTPN11, PTPN12, PTPN13, PTPN23, PTPN4, PTPRN, PTPRS, PTRH2, PTRHD1, PUF60, PUM3,
PURA, PURB, PUS1, PUS7, PUS7L, PVRIG, PWP1, PWP2, PXMP2, PXMP4, QPCTL, QRICH1, QRSL1, QSER1, QTRT1, QTRT2, R3HCC1, R3HDM1, RAB10, RAB11A, RAB11FIP2, RAB1A, RAB27A, RAB30, RAB33B,
RAB35, RAB3GAP2, RAB40B, RAB9A, RABAC1, RABEPK, RABGEF1, RABGGTB, RABIF, RABL2A, RABL2B, RAC3, RACGAP1, RAD1, RAD17, RAD18, RAD21, RAD21-AS1, RAD51, RAD51AP1, RAD54B, RAD54L, RAD9A, RAD9B, RALA,
RALGPS2, RALY, RANBP1, RANBP10, RANBP2, RAP2B, RAPGEF6, RARA, RARS2, RASA1, RASA4CP, RASAL2, RASGRP3, RAVER1, RBBP4, RBBP5, RBFA, RBKS, RBL1, RBL2, RBM12, RBM14, RBM14-RBM4, RBM15, RBM19,
RBM26, RBM26-AS1, RBM28, RBM34, RBM39, RBM48, RBM6, RBMS1, RBMS3, RBPJ, RBSN, RC3H2, RCBTB1, RCC1, RCC1L, RCC2, RCCD1, RCL1, RDH10, RDH11, RDH5, RECQL, RECQL5, REEP4, REL,
RELCH, REPIN1, REPS1, RETREG2, RETSAT, REV3L, REX1BD, RFC2, RFC3, RFC5, RFESD, RFTN1, RFX3, RFXANK, RGL2, RGMB, RGS2, RGS5, RHBDD3, RHEBL1, RHOA, RHOB, RHOU, RIBC1, RIC8A,
RIF1, RIMOC1, RIMS2, RIN1, RINT1, RIOK1, RIOK3, RIOX2, RITA1, RMDN3, RMI1, RMI2, RMND1, RMRP, RNASEH1, RNASEH2A, RNASEH2C, RNASEK, RNASEK-C17orf49, RNASET2, RND2, RND3, RNF121, RNF123, RNF138,
RNF138P1, RNF141, RNF144B, RNF145, RNF150, RNF166, RNF167, RNF169, RNF19A, RNF214, RNF216, RNF216P1, RNF25, RNF40, RNF41, RNF44, RNF5P1, RNGTT, RNMT, RNPEPL1, RNPS1, RNU11, RNU12, RNU4ATAC, RO60,
ROCK2, ROMO1, ROPN1L, RPA1, RPE, RPF2, RPGRIP1L, RPIA, RPL10A, RPL12, RPL13, RPL13A, RPL13AP5, RPL15, RPL17, RPL17-C18orf32, RPL18, RPL22, RPL22L1, RPL23AP7, RPL24, RPL26, RPL27, RPL27A, RPL28,
RPL30, RPL31, RPL32, RPL35A, RPL36, RPL36AL, RPL37, RPL38, RPL4, RPL41, RPL5, RPL7, RPL7A, RPLP0, RPLP1, RPLP2, RPP30, RPP38, RPP38-DT, RPPH1, RPS11, RPS13, RPS15, RPS16, RPS17,
RPS19, RPS2, RPS26, RPS27, RPS27L, RPS28, RPS3A, RPS5, RPS6, RPS6KA5, RPS6KB1, RPS6KB2, RPS7, RPS8, RPTOR, RPUSD2, RPUSD4, RRAGA, RRAGC, RRM1, RRM2, RRM2B, RRN3P3, RRP12, RRP15,
RRP1B, RRP8, RRP9, RRS1, RSAD1, RSBN1, RSBN1L, RSF1, RSL1D1, RSRC1, RSRC2, RSRP1, RSU1, RTF1, RTF2, RTKN2, RTL10, RTL8B, RTN2, RTN4, RTN4IP1, RTTN, RUFY1, RUMY1, RUMY2,
RUMY4, RUNDC1, RUNDC3A, RUNDC3B, RUNX1T1, RUSC1-AS1, RUSF1, RUVBL1, RUVBL2, RWDD1, RWDD4, RXYLT1, S100A11, S100A13, S100A2, S100PBP, SAC3D1, SACK1D, SACK1E, SAMD15, SAMM50, SANBR, SAP30, SAP30BP, SAR1B,
SARAF, SARM1, SARNP, SARS1, SART1, SASS6, SAV1, SAXO2, SBDS, SBDSP1, SCAF11, SCAMP2, SCAMP3, SCAMP5, SCAND1, SCAP, SCARNA16, SCARNA2, SCFD2, SCG2, SCLT1, SCML1, SCN3B, SCN5A, SCNM1,
SCPEP1, SCRIB, SCRN3, SDAD1, SDC1, SDC4, SDCCAG8, SDE2, SDF2, SDHAP1, SDHAP2, SDHD, SDSL, SEC11A, SEC13, SEC14L1, SEC22C, SEC24A, SEC24C, SEC24D, SEC31A, SEC61G, SEC62, SEC63, SECISBP2L,
SEH1L, SELENOH, SELENOI, SELENOK, SEM1, SEMA3A, SENP2, SENP7, SEPTIN11, SEPTIN6, SEPTIN7, SERBP1, SERINC3, SERINC4, SERPINE1, SERPINE2, SERPINF1, SERTAD3, SERTAD4, SERTAD4-AS1, SESN1, SESN2, SETD2, SETD6, SETD9,
SETX, SEZ6L2, SF3A1, SF3A2, SF3A3, SF3B4, SF3B6, SFXN2, SFXN3, SFXN5, SGO1, SGO2, SGPL1, SGSH, SGSM2, SGTB, SH2B1, SH2D7, SH3BGRL3, SH3GL1, SHARPIN, SHC1, SHCBP1, SHLD2, SHPK,
SHPRH, SHQ1, SIN3A, SINHCAF, SIRAL1, SIRT1, SIRT2, SIRT6, SIX2, SIX4, SIX5, SKA1, SKA2, SKA3, SKIC8, SKIDA1, SKP2, SLBP, SLC12A2, SLC12A6, SLC12A9, SLC15A4, SLC19A1, SLC19A2, SLC1A5,
SLC20A1, SLC22A4, SLC25A10, SLC25A11, SLC25A13, SLC25A14, SLC25A16, SLC25A19, SLC25A20, SLC25A30, SLC25A32, SLC25A36, SLC25A4, SLC25A40, SLC25A44, SLC25A46, SLC25A51, SLC25A6, SLC26A11, SLC26A6, SLC2A1, SLC30A1, SLC30A5, SLC30A6, SLC30A7,
SLC31A1, SLC33A1, SLC35A2, SLC35A5, SLC35E1, SLC35E2A, SLC35E2B, SLC35E3, SLC35F6, SLC35G2, SLC35H1, SLC36A1, SLC37A2, SLC37A3, SLC38A10, SLC38A12, SLC38A2, SLC38A6, SLC38A7, SLC38A9, SLC39A1, SLC39A10, SLC39A11, SLC39A13, SLC39A3,
SLC39A6, SLC39A8, SLC39A9, SLC3A2, SLC49A4, SLC50A1, SLC5A6, SLC61A1, SLC6A6, SLC6A9, SLC7A11, SLC7A5, SLC7A5P1, SLC7A5P2, SLC7A6OS, SLC8A2, SLC9A1, SLF1, SLF2, SLIT2, SLMAP, SLX1A, SLX1A-SULT1A3, SLX1B, SLX1B-SULT1A4,
SLX9, SMA4, SMAD1, SMAP2, SMARCA2, SMARCAD1, SMARCC1, SMARCD2, SMC1A, SMC2, SMC3, SMC4, SMC6, SMG5, SMIM12, SMIM14, SMIM29, SMIM5, SMN1, SMN2, SMO, SMPD1, SMU1, SMYD4, SMYD5,
SNAI1, SNAP23, SNAP25, SNAP47, SNAPC5, SNAR-E, SNHG1, SNHG11, SNHG12, SNHG15, SNHG20, SNHG29, SNHG3, SNHG32, SNHG4, SNHG5, SNHG6, SNHG7, SNHG8, SNHG9, SNORA10, SNORA16A, SNORA17A, SNORA17B, SNORA24,
SNORA26, SNORA3A, SNORA44, SNORA48, SNORA50C, SNORA52, SNORA57, SNORA61, SNORA64, SNORA67, SNORA70, SNORA71D, SNORA71E, SNORA78, SNORA7A, SNORA84, SNORA9, SNORD104, SNORD110, SNORD12B, SNORD12C, SNORD16, SNORD18A, SNORD1A, SNORD1B,
SNORD1C, SNORD2, SNORD22, SNORD24, SNORD25, SNORD26, SNORD27, SNORD28, SNORD29, SNORD35A, SNORD35B, SNORD36B, SNORD37, SNORD44, SNORD45A, SNORD45C, SNORD46, SNORD48, SNORD49A, SNORD49B, SNORD50A, SNORD50B, SNORD55, SNORD58A, SNORD58B,
SNORD60, SNORD68, SNORD74, SNORD75, SNORD76, SNORD77, SNRNP200, SNRPA1, SNRPB2, SNRPC, SNRPD2, SNRPD3, SNRPF, SNRPG, SNTB2, SNUPN, SNX1, SNX11, SNX15, SNX16, SNX17, SNX5, SOAT1, SOCS2, SOCS3,
SOS1, SOX11, SOX12, SOX4, SP2, SP4, SPAG16, SPAG9, SPARC, SPATA2, SPATA20, SPATA2L, SPATA33, SPATA4, SPATA7, SPC24, SPCS1, SPCS2, SPDL1, SPEF1, SPEN, SPEN-AS1, SPG21, SPG7, SPHK2,
SPICE1, SPINDOC, SPIRE2, SPNS1, SPOP, SPOUT1, SPPL2B, SPRED2, SPRY1, SPRY4, SPRYD4, SPSB2, SPSB3, SPTBN1, SQLE, SRBD1, SRCAP, SRD5A1, SREK1IP1, SRFBP1, SRGAP2B, SRP19, SRP68, SRP72, SRP9,
SRRM1, SRRM3, SRRT, SRSF1, SRSF10, SRSF11, SRSF2, SRSF4, SRSF5, SRSF7, SRSF8, SS18, SSBP1, SSBP2, SSBP4, SSC5D, SSH2, SSR1, SSR3, SSR4, SSU72, STAG3L1, STAG3L2, STAG3L3, STAG3L4,
STAM2, STARD4, STARD7, STAT1, STAT3, STAT6, STEAP2, STIL, STIP1, STK10, STK11IP, STK16, STK17A, STK17B, STK36, STK40, STMN1, STMN3, STMP1, STOML1, STOML2, STRA13, STRADA, STRADB, STRIP1,
STRIP2, STRN, STRN3, STT3A, STX10, STX18, STX1A, STX2, STX5, STX8, STXBP4, STYXL1, SUCLG1, SUGP1, SUGP2, SUGT1P3, SUMF1, SUMF2, SUMO1, SUPT16H, SUPT3H, SUPT4H1, SUPT5H, SUPT6H, SUPV3L1,
SURF1, SURF2, SURF6, SUV39H1, SUV39H2, SUZ12P1, SVOP, SYAP1, SYCE2, SYF2, SYNC, SYNCRIP, SYNJ1, SYNPO2, SYS1, SYS1-DBNDD2, SYT1, SYT14, SYT5, SYVN1, SZRD1, TAB2, TACC3, TACO1, TADA1,
TADA2A, TADA2B, TADA3, TAF1, TAF10, TAF11, TAF12, TAF13, TAF1A, TAF1B, TAF1D, TAF2, TAF3, TAF4B, TAF5, TAF5L, TAF6L, TAF9, TAGLN2, TAMM41, TAOK1, TAOK3, TARS2, TAS1R1, TASOR2,
TATDN3, TAX1BP1, TAX1BP3, TBC1D15, TBC1D16, TBC1D19, TBC1D2, TBC1D22A, TBC1D23, TBC1D25, TBC1D4, TBC1D8, TBCB, TBCD, TBK1, TBL1X, TBL3, TBP, TBPL1, TBX18, TBX2, TBX3, TCAF2, TCAIM, TCEANC2,
TCERG1, TCHP, TCOF1, TCP1, TCTA, TCTN1, TDG, TDP1, TECPR2, TEDC1, TEDC2, TEFM, TEKT4P2, TELO2, TEN1, TEN1-CDK3, TEPSIN, TERF2IP, TFAM, TFAP4, TFB2M, TFEB, TFIP11, TFPT, TFRC,
TGFB3, TGOLN2, TGS1, THADA, THAP10, THAP12, THAP2, THAP5, THAP8, THBS3, THOC1, THOC3, THOC5, THOC6, THSD1P1, THUMPD1, THUMPD2, TIAL1, TICRR, TIGD3, TIGD5, TIMM10, TIMM21, TIMM23, TIMM29,
TIMM44, TIMM8B, TIMM9, TIPARP, TIPARP-AS1, TIPIN, TK1, TKFC, TKT, TLCD1, TLE3, TLE4, TLN1, TM7SF2, TM9SF1, TMA16, TMBIM4, TMCO1, TMED2, TMED5, TMED8, TMEM101, TMEM109, TMEM116, TMEM120A,
TMEM126A, TMEM127, TMEM129, TMEM134, TMEM147, TMEM175, TMEM179B, TMEM18, TMEM181, TMEM186, TMEM192, TMEM198, TMEM198B, TMEM203, TMEM205, TMEM208, TMEM209, TMEM214, TMEM230, TMEM231, TMEM234, TMEM238, TMEM242, TMEM245, TMEM248,
TMEM25, TMEM259, TMEM267, TMEM39A, TMEM50A, TMEM51, TMEM51-AS1, TMEM53, TMEM59, TMEM60, TMEM63B, TMEM67, TMEM68, TMEM79, TMEM87A, TMEM87B, TMEM9, TMEM97, TMEM9B, TMF1, TMPRSS9, TMSB10, TMSB4X, TMTC3, TMUB2,
TMX4, TNC, TNFRSF10B, TNFRSF12A, TNFRSF21, TNIK, TNIP2, TNK2, TNPO1, TNPO2, TNPO3, TNRC18, TNS2, TOB1, TOB2, TOGARAM1, TOM1, TOM1L2, TOMM40, TOMM5, TOMM6, TOMM70, TOP1, TOP2A, TOP3B,
TOPBP1, TOR1A, TOR1AIP1, TOR2A, TOX, TP53, TP53TG3, TP53TG3B, TP53TG3C, TPD52L2, TPH2, TPI1P2, TPP1, TPP2, TPRKB, TPST1, TPX2, TRA2A, TRAF3IP2-AS1, TRAF6, TRAF7, TRAIP, TRAK2, TRAPPC11, TRAPPC12,
TRAPPC13, TRAPPC14, TRAPPC2, TRAPPC2B, TRAPPC2L, TRAPPC6A, TRAPPC8, TRAPPC9, TRIAP1, TRIB1, TRIB2, TRIM11, TRIM23, TRIM25, TRIM3, TRIM35, TRIM37, TRIM41, TRIM46, TRIM52, TRIM8, TRIO, TRIP11, TRIP12, TRIP13,
TRIP4, TRIT1, TRMT1, TRMT10C, TRMT13, TRMT2A, TRMT5, TRMT6, TRMT61A, TRMT61B, TRMU, TROAP, TRPC1, TRPC4AP, TRRAP, TRUB2, TSC2, TSC22D2, TSC22D4, TSEN54, TSFM, TSG101, TSGA10, TSLIG1, TSNAXIP1,
TSPAN19, TSPAN4, TSR1, TSR3, TSSK6, TSTD2, TTC14, TTC21B, TTC23, TTC27, TTC28-AS1, TTC31, TTC32, TTC33, TTC8, TTC9C, TTF1, TTF2, TTI2, TTK, TTLL11, TTLL13, TTLL4, TTLL5, TTPAL,
TUBA1A, TUBA1B, TUBB2A, TUBB2B, TUBB3, TUBB4B, TUBD1, TUBGCP5, TUFT1, TULP3, TUSC2, TUT1, TVP23B, TWF2, TWIST1, TWNK, TXNDC15, TXNDC16, TXNDC17, TXNDC9, TXNIP, TYMS, TYMSOS, TYW1, TYW1B,
TYW3, U2AF1L4, U2AF2, U2SURP, UBA52, UBA6, UBALD1, UBALD2, UBB, UBC, UBE2C, UBE2D3, UBE2F, UBE2F-SCLY, UBE2G2, UBE2H, UBE2N, UBE2Q2P1, UBE2T, UBE2Z, UBE3D, UBE4A, UBFD1, UBIAD1, UBL7,
UBN2, UBQLN1, UBQLN2, UBQLN4, UBR1, UBR3, UBR5, UBR7, UBTD1, UBTD2, UBXN7, UCHL3, UCHL5, UCK2, UCKL1, UEVLD, UFD1, UFL1, UFM1, UFSP1, UFSP2, UGDH, UGGT1, UGP2, UHRF2,
ULK1, ULK3, ULK4, UMPS, UNC13A, UNC45A, UNC80, UNG, UPP1, UQCC1, UQCC3, UQCC5, UQCC6, UQCRH, UQCRQ, URB1, URB1-DT, URB2, URM1, UROD, USE1, USO1, USP1, USP14, USP15,
USP16, USP19, USP2, USP20, USP24, USP3, USP30, USP32, USP34, USP36, USP37, USP38, USP39, USP4, USP42, USP47, USP49, USP5, USP53, USPL1, UTP11, UTP14A, UTP15, UTP18, UTP20,
UTP23, UTP25, UTP6, UTS2B, UVRAG, VAC14, VAMP3, VAMP4, VASP, VAT1, VCAN, VCF2, VCP, VCPIP1, VEZF1, VGF, VIM, VIPAS39, VIRMA, VKORC1L1, VMA22, VMP1, VPS11, VPS13B, VPS26B,
VPS26C, VPS29, VPS33A, VPS33B, VPS35, VPS35L, VPS41, VPS45, VPS4A, VPS50, VPS53, VPS72, VRK1, VRK3, VTA1, WARS1, WASF1, WASH2P, WASH3P, WASH7P, WASHC2A, WASHC2C, WASHC5, WASL, WBP11,
WBP1L, WBP4, WDCP, WDPCP, WDR1, WDR11, WDR12, WDR25, WDR26, WDR27, WDR3, WDR35, WDR36, WDR4, WDR43, WDR45B, WDR47, WDR55, WDR5B, WDR62, WDR70, WDR73, WDR74, WDR75, WDR76,
WDR77, WDR81, WDR82, WDR90, WEE1, WFDC3, WIPI1, WNT2B, WRAP53, XKR7, XKR9, XPC, XPO1, XPO5, XPO6, XRCC1, XRCC2, XRCC5, XRN1, XRN2, XRRA1, XTBD1, XYLB, YAE1, YAF2,
YARS1, YBEY, YBX1, YEATS4, YIF1A, YIPF2, YIPF3, YIPF4, YKT6, YME1L1, YOD1, YPEL5, YTHDF2, YWHAE, YWHAG, YY1AP1, ZBBX, ZBED11, ZBED5, ZBTB10, ZBTB11, ZBTB17, ZBTB18, ZBTB2, ZBTB26,
ZBTB37, ZBTB4, ZBTB40, ZBTB43, ZBTB45, ZBTB49, ZBTB6, ZBTB7B, ZC3H10, ZC3H7B, ZC3HAV1, ZC3HC1, ZCCHC2, ZCCHC4, ZCCHC7, ZCCHC8, ZCRB1, ZCWPW1, ZDHHC24, ZDHHC4, ZER1, ZFAS1, ZFC3H1, ZFP36, ZFP36L2,
ZFP91, ZFP91-CNTF, ZFPL1, ZFTRAF1, ZFYVE1, ZFYVE26, ZGRF1, ZHX1, ZHX1-C8orf76, ZKSCAN1, ZKSCAN2, ZKSCAN5, ZKSCAN8, ZMIZ1, ZMPSTE24, ZMYM5, ZMYND19, ZNF100, ZNF107, ZNF124, ZNF136, ZNF138, ZNF142, ZNF160, ZNF174,
ZNF189, ZNF197, ZNF211, ZNF212, ZNF23, ZNF230, ZNF248, ZNF250, ZNF253, ZNF254, ZNF26, ZNF273, ZNF277, ZNF282, ZNF286B, ZNF292, ZNF3, ZNF324, ZNF331, ZNF34, ZNF345, ZNF346, ZNF35, ZNF350, ZNF367,
ZNF382, ZNF384, ZNF394, ZNF398, ZNF408, ZNF410, ZNF420, ZNF425, ZNF429, ZNF43, ZNF430, ZNF431, ZNF44, ZNF442, ZNF443, ZNF473, ZNF473CR, ZNF486, ZNF488, ZNF496, ZNF497, ZNF503, ZNF503-AS2, ZNF510, ZNF513,
ZNF519, ZNF529, ZNF530, ZNF547, ZNF563, ZNF564, ZNF568, ZNF572, ZNF575, ZNF576, ZNF579, ZNF581, ZNF593, ZNF594, ZNF595, ZNF598, ZNF614, ZNF622, ZNF623, ZNF627, ZNF629, ZNF646, ZNF655, ZNF665, ZNF668,
ZNF669, ZNF675, ZNF680, ZNF681, ZNF682, ZNF684, ZNF687, ZNF688, ZNF695, ZNF696, ZNF701, ZNF708, ZNF718, ZNF724, ZNF726, ZNF736, ZNF737, ZNF766, ZNF768, ZNF770, ZNF777, ZNF778, ZNF784, ZNF785, ZNF787,
ZNF789, ZNF79, ZNF790, ZNF792, ZNF799, ZNF8, ZNF816, ZNF816-ZNF321P, ZNF827, ZNF829, ZNF845, ZNF85, ZNF850, ZNF878, ZNF91, ZNF92, ZNF93, ZNFX1, ZNG1A, ZNG1B, ZNG1C, ZNG1E, ZNG1F, ZNHIT1, ZNHIT6,
ZNRD2, ZNRF2, ZNRF2P2, ZPR1, ZRANB2, ZRANB3, ZSCAN12, ZSCAN16, ZSCAN2, ZSCAN21, ZSCAN22, ZSCAN25, ZSCAN32, ZSCAN9, ZSWIM3, ZSWIM6, ZSWIM8, ZWILCH, ZWINT, ZYX, ZZEF1, ZZZ3
